Organism: Homo sapiens
Source: Comparative Toxicogenomics Database

Marker or mechanism genes (11):
- KRT14 (keratin 14): PMID 16543248
- PTGS2 (prostaglandin-endoperoxide synthase 2): PMID 16543248, 22561872
- MT1: PMID 16543248
- SOD2 (superoxide dismutase 2): PMID 20618948
- HRAS (HRas proto-oncogene, GTPase): PMID 20043093
- MIR222 (microRNA 222): PMID 19487542
- AQP3 (aquaporin 3 (Gill blood group)): PMID 21401805
- TYMS (thymidylate synthetase): PMID 16280240
- HSPB1 (heat shock protein family B (small) member 1): PMID 19840781
- CRYAB (crystallin alpha B): PMID 19840781
- TP53 (tumor protein p53): PMID 16543248

Therapeutic target genes (1):
- TERC (telomerase RNA component): PMID 16051514

Disease: Tongue Neoplasms
Identifier: MESH:D014062
